Uremia Syndrome
Homo sapiens, Harmonizome dataset DisGeNET Gene-Disease Associations

Link: https://www.disgenet.org/browser/0/1/0/C0302810
Set type: disease
Association: gene-disease associations curated from genetic association studies
Measurement: genetic association by data aggregation from genome-wide association and other genetic association studies

Genes (7):
- C4BPA (complement component 4 binding protein alpha)
- CFI (complement factor I)
- C4BPB (complement component 4 binding protein beta)
- MCHR2 (melanin concentrating hormone receptor 2)
- CFH (complement factor H)
- STX2 (syntaxin 2)
- CD46 (CD46 molecule)
